# DNA replication, synthesis of primer

Organism: Xenopus tropicalis
Source: Gene Ontology annotations
Aspect: biological process
Evidence codes: IBA biological aspect of ancestor; IEA electronic annotation

The synthesis of a short nucleotide polymer using one strand of unwound DNA as a template. The product is usually a RNA molecule between 4-15 nucleotides long that provides a free 3'-OH that can be extended by DNA-directed DNA polymerases. In certain conditions, for example in response to DNA damage, some primases synthesize a DNA primer.

Genes annotated directly (2):
- prim1 (DNA primase subunit 1): acts upstream of or within, IEA | involved in, IBA
- prim2 (DNA primase subunit 2): acts upstream of or within, IEA

Identifier: GO:0006269
Parent terms: is a RNA biosynthetic process; part of DNA-templated DNA replication
